# GO0006474 n terminal protein amino acid acetylation

Organism: Homo sapiens
Source: miEAA, miRWalk GO mature

microRNAs (15):
hsa-let-7b-5p, hsa-miR-103a-3p, hsa-miR-1229-3p, hsa-miR-124-3p, hsa-miR-155-5p, hsa-miR-16-5p, hsa-miR-186-5p, hsa-miR-18a-3p, hsa-miR-192-5p, hsa-miR-215-5p, hsa-miR-26b-5p, hsa-miR-374b-5p, hsa-miR-423-3p, hsa-miR-590-3p, hsa-miR-98-5p
